# NACC1 18358816 ChIP-ChIP MESCs Mouse

Organism: Mus musculus
Source: Enrichr library ChEA 2022
Set type: target genes near binding peaks of a transcription factor in ChIP experiments
Resource: https://maayanlab.cloud/chea3/

Genes (554):
Aaas, Abcd3, Abcg2, Acbd4, Acsbg2, Acss1, Actn4, Adam23, Adamts1, Adar, Adcy3, Adcy4, Adh5, Adipor1, Adipor2, Aebp2, Agpat5, Agtrap, Akap12, Amotl2, Amt, Ank3, Ankib1, Ankmy2, Ankrd10,
Anp32a, Aox1, Apoa2, Apobec1, Apoc1, Arhgap12, Arih2, Arl13b, Arl15, Arl6ip5, Arsa, Asb15, Asxl1, Atp1b1, Atp9a, Avpi1, B3gnt7, B4galt6, Basp1, Bcar1, Bcat2, Bmf, Bmp4, Btg2, Bub1b,
Bzw2, Cacybp, Cad, Calu, Camk2n1, Capns1, Carf, Casq2, Cbr3, Cbx1, Cbx7, Ccdc38, Ccdc60, Ccdc85a, Ccl5, Ccr6, Cct4, Cct8, Cd320, Cd37, Cd38, Cdc42se1, Cdc7, Cdca3, Cdh3,
Cdk6, Cdkn1a, Cend1, Cep55, Cep70, Cept1, Cerkl, Cfc1, Chd9, Chmp7, Cic, Cish, Cited2, Cldn4, Cnot8, Cntn2, Cobl, Coil, Col18a1, Coro6, Coro7, Creb3, Cripto, Csad, Ctbp2,
Ctdsp1, Ctnna3, Cwf19l2, Cxcr4, Cxxc4, Cyp2s1, Dctn6, Dcun1d3, Dennd2c, Dgke, Dhrs3, Dhx8, Dido1, Dixdc1, Dkk1, Dll1, Dll3, Dnaja3, Dnajc5, Dnmt3a, Dock1, Dpm2, Dpp4, Dppa3, Dpysl4,
Dst, Dus3l, Dusp12, Dusp6, Dyrk3, Dzip1, E2f4, Edn1, Ednrb, Eid3, Emb, Enah, Enc1, Enpp2, Enpp3, Epas1, Epha10, Epha4, Ephx2, Ercc4, Etv4, Evx1, F13b, F2rl1, Fbxo15,
Fbxo36, Fbxo39, Fbxo6, Fgd4, Fgf1, Fgf4, Fgfbp1, Foxd3, Foxh1, Fscn1, Fstl1, Fubp3, Fundc1, Fut9, Gabarapl2, Gad2, Gbx2, Gcm1, Gcnt2, Gdf3, Gjb3, Gjb4, Gjb5, Glb1, Glul,
Gna13, Gpa33, Gpc4, Gpr139, Gpr152, Gpr18, Gps1, Grhl3, Gria3, Grsf1, Gsta4, Gstm1, Gtf2i, Gtf3c3, Guca2a, Hck, Hes1, Hesx1, Hhip, Hic2, Hrk, Hs3st3b1, Hs6st1, Hs6st2, Hunk,
Idh1, Ifitm1, Ifitm2, Ifitm3, Ifitm5, Ifngr2, Igbp1, Igf2bp3, Igfbp2, Igsf8, Il17rd, Il6st, Rif1, Ints3, Islr2, Itpk1, Jarid2, Jup, Kcnc2, Kcnh3, Kcnrg, Kcns2, Kctd11, Kit, Klf16,
Klf2, Klf9, Krit1, Lamc2, Ldhb, Lefty1, Lefty2, Lhb, Lifr, Lmtk3, Lrch4, Lrpap1, Lrrc2, Lrrc40, Lrrn2, Ly75, Lysmd3, Map3k11, Mapkapk3, Max, Mb, Mest, Mgat3, Mgat4c, Mib2,
Mink1, Mllt11, Mllt6, Mobp, Pfn2, Mras, Mreg, Mrpl23, Mrpl28, Mrpl50, Msc, Msh4, Msh6, Msln, Mtf2, Mtss1, Mybl2, Mycn, Myo5a, Myt1l, Mzf1, Nanog, Nanos3, Ncoa2, Ndufa5,
Ndufv2, Nek8, Nfatc4, Nfkbia, Nid2, Nit2, Nodal, Nolc1, Nos1, Nptx2, Npy1r, Nqo1, Nr0b1, Nr3c1, Nr4a1, Nrbf2, Nrsn1, Nrtn, Nsf, Nsg2, Nsmaf, Nt5dc1, Nudt16l1, Nudt3, Nudt4,
Nufip2, Nxph3, Oaz2, Odc1, Ogfr, Ogt, Id3, Otx2, Oxnad1, Paics, Pank1, Pcbd2, Pde4a, Pdgfc, Pdk1, Pdpk1, Pdpn, Pex16, Phactr1, Phc1, Phf19, Phospho2, Phox2b, Phyh, Phyhipl,
Pip5kl1, Pipox, Pitpnb, Pkn2, Pla2g2f, Pld4, Plekhf1, Plekhf2, Plekhg5, Plk3, Pllp, Plscr1, Pml, Pmpcb, Porcn, Pou5f1, Ppp1r14a, Ppp1r15b, Ppp1r16a, Ppp2r5c, Prcc, Prdx2, Mbp, Rax, Prmt3,
Prmt8, Pros1, Psat1, Psen2, Psip1, Ptch1, Ptges, Ptgfrn, Ptgs1, Ptma, Ptprb, Rab2b, Rab3d, Rai14, Ralgps2, Rap2b, Rarg, Rasgef1b, Rassf3, Rbbp5, Rbm26, Rbms2, Rbpms, Rcor2, Rdm1,
Reep3, Rerg, Rest, Rfc5, Rgs20, Rhof, Ripk3, Rmnd5b, Rnase4, Rnaseh2a, Snurf, Ror1, Rpap1, Rpl7a, Rpl7l1, Rpp14, Rps15a, Rps19, Rps21, Rtp4, Rusc2, Saa4, Sacm1l, Sall1, Sall3,
Sall4, Samm50, Sass6, Scamp4, Scrn1, Sec14l1, Sema6a, Sema6c, Sephs1, Spic, Sertad2, Setdb1, Sfrp1, Sftpd, Sfxn1, Spp1, Shkbp1, Shoc2, Sigirr, Sil1, Sirpa, Slc12a7, Slc20a1, Slc25a20, Slc25a25,
Slc25a36, Slc25a5, Slc2a3, Slc30a1, Slc35f5, Slc37a1, Slc37a2, Slc39a3, Slc39a4, Slc44a1, Slc44a2, Slc5a11, Slc5a6, Slc6a15, Slc6a7, Slc6a8, Slco4c1, Slco5a1, Slit2, Sms, Smyd2, Snrpn, Snx10, Sorbs1, Sos1,
Sox13, Sox2, Sox4, Sp1, Sp3, Sp7, Spats1, Spesp1, Spint2, Sppl3, Spred1, Spred2, Spry2, Spry4, Srrm1, Srxn1, Ssbp3, St6galnac2, St6galnac4, St7, St8sia1, Stc2, Steap3, Stk16, Stmn1,
Stmn2, Stoml1, Sulf2, Surf6, Susd4, Syncrip, Synj2, Taf12, Tbc1d13, Tbc1d9, Tbl1xr1, Tbx20, Tbx3, Tbxas1, Tcea1, Tcea3, Tead1, Tex264, Tfdp1, Tjp2, Tlcd1, Tle3, Tm7sf3, Tmeff1, Tmem131,
Tmem40, Tmem70, Tmod3, Tmt1a, Tnfrsf19, Tnfsf12, Tnfsfm13, Tomm40l, Tpd52, Tpm4, Trib3, Trim2, Trim25, Trim34a, Trim35, Trim7, Trim8, Trip12, Ttl, Ttll6, Tubb2b, Tubb3, Txlnb, Ubap2l, Ubb,
Ubl3, Ufm1, Upp1, Usf1, Usp1, Usp44, Usp48, Usp5, Vangl1, Vegfc, Wdr12, Whr1, Wnt1, Wsb2, Xrn2, Ywhag, Zbed4, Zbtb38, Zbtb40, Zbtb44, Zc3hav1, Pex1, Zfp3, Zfp36l1, Zfp42,
Zfp57, Zic2, Zic3, Zic5

Study: PMID:18358816
